# Echolalia

Organism: Homo sapiens
Source: Human Phenotype Ontology gene annotations

Echolalia is the automatic imitative repetition of sounds, words, or phrases in the absence of explicit awareness. The repeated words or phrases are typically odd or used in a non-social manner. These can be words or phrases that the affected individual has heard or invented.

Genes with this phenotype in their diseases (47):
- TCF4 (transcription factor 4): Pitt-Hopkins syndrome (ORPHA:2896, very frequent)
- SNAP25 (synaptosome associated protein 25): congenital myasthenic syndrome 18 (OMIM:616330, 1/1)
- UBAP2L (ubiquitin associated protein 2 like): neurodevelopmental disorder with impaired language, behavioral abnormalities, and dysmorphic facies (OMIM:620494, 2/2)
- ACTB (actin beta): Baraitser-Winter cerebrofrontofacial syndrome (ORPHA:2995, very frequent)
- TREM2 (triggering receptor expressed on myeloid cells 2): Behavioral variant of frontotemporal dementia (ORPHA:275864, very frequent)
- FGFR1 (fibroblast growth factor receptor 1): Encephalocraniocutaneous lipomatosis (ORPHA:2396, frequent)
- PLEC (plectin): Epidermolysis bullosa simplex with muscular dystrophy (ORPHA:257, very frequent)
- SPTBN1 (spectrin beta, non-erythrocytic 1): developmental delay, impaired speech, and behavioral abnormalities (OMIM:619475, 1/29)
- SLC25A13 (solute carrier family 25 member 13): Citrullinemia type II (ORPHA:247585, occasional)
- HERC2 (HECT and RLD domain containing E3 ubiquitin protein ligase 2): developmental delay with autism spectrum disorder and gait instability (OMIM:615516)
- CYLD (CYLD lysine 63 deubiquitinase): frontotemporal dementia and/or amyotrophic lateral sclerosis 8 (OMIM:619132, 1/2)
- FLCN (folliculin): Potocki-Lupski syndrome (OMIM:610883)
- KRAS (KRas proto-oncogene, GTPase): Encephalocraniocutaneous lipomatosis (ORPHA:2396, frequent)
- GRN (granulin precursor): Behavioral variant of frontotemporal dementia (ORPHA:275864, very frequent)
- ATP6AP2 (ATPase H+ transporting accessory protein 2): X-linked intellectual disability, Hedera type (ORPHA:93952, occasional)
- KDM5A (lysine demethylase 5A): El Hayek-Chahrour neurodevelopmental disorder (OMIM:620820, 1/9)
- CTNNB1 (catenin beta 1): Osteopathia striata-cranial sclerosis syndrome (ORPHA:2780, occasional)
- SQSTM1 (sequestosome 1): Behavioral variant of frontotemporal dementia (ORPHA:275864, very frequent)
- SLITRK1 (SLIT and NTRK like family member 1): Tourette syndrome (OMIM:137580)
- COX7B (cytochrome c oxidase subunit 7B): Microphthalmia with linear skin defects syndrome (ORPHA:2556, occasional)
- TMEM106B (transmembrane protein 106B): Behavioral variant of frontotemporal dementia (ORPHA:275864, very frequent)
- ADNP (activity dependent neuroprotector homeobox): ADNP-related multiple congenital anomalies - intellectual disability - autism spectrum disorder (OMIM:615873, 1/10)
- SMARCA2 (SWI/SNF related BAF chromatin remodeling complex subunit ATPase 2): Nicolaides-Baraitser syndrome (ORPHA:3051, very frequent)
- PSEN1 (presenilin 1): Pick disease (OMIM:172700); Behavioral variant of frontotemporal dementia (ORPHA:275864, very frequent)
- ACTG1 (actin gamma 1): Baraitser-Winter cerebrofrontofacial syndrome (ORPHA:2995, very frequent)
- AMER1 (APC membrane recruitment protein 1): Osteopathia striata-cranial sclerosis syndrome (ORPHA:2780, occasional)
- NAGS (N-acetylglutamate synthase): Hyperammonemia due to N-acetylglutamate synthase deficiency (ORPHA:927, very rare)
- MSL2 (MSL complex subunit 2): Karayol-Borroto-Haghshenas neurodevelopmental syndrome (OMIM:620985, 2/5)
- RAI1 (retinoic acid induced 1): Potocki-Lupski syndrome (OMIM:610883); 17p11.2 microduplication syndrome (ORPHA:1713, very frequent)
- KDM6B (lysine demethylase 6B): neurodevelopmental disorder with coarse facies and mild distal skeletal abnormalities (OMIM:618505, 1/27)
- ITPR1 (inositol 1,4,5-trisphosphate receptor type 1): spinocerebellar ataxia type 29 (OMIM:117360, 1/1)
- HCCS (holocytochrome c synthase): Microphthalmia with linear skin defects syndrome (ORPHA:2556, occasional)
- CHMP2B (charged multivesicular body protein 2B): Behavioral variant of frontotemporal dementia (ORPHA:275864, very frequent)
- CHD8 (chromodomain helicase DNA binding protein 8): intellectual developmental disorder with autism and macrocephaly (OMIM:615032, 1/1)
- SLC35C1 (solute carrier family 35 member C1): leukocyte adhesion deficiency type II (OMIM:266265, 1/2)
- HDC (histidine decarboxylase): Tourette syndrome (OMIM:137580)
- CKAP2L (cytoskeleton associated protein 2L): Filippi syndrome (ORPHA:3255, very frequent)
- VCP (valosin containing protein): Behavioral variant of frontotemporal dementia (ORPHA:275864, very frequent)
- NDUFB11 (NADH:ubiquinone oxidoreductase subunit B11): Microphthalmia with linear skin defects syndrome (ORPHA:2556, occasional)
- UBE2A (ubiquitin conjugating enzyme E2 A): intellectual developmental disorder, X-linked, syndromic, Nascimento type (OMIM:300860, 3/5); X-linked intellectual disability, Nascimento type (ORPHA:163956, frequent)
- RNU6ATAC (RNA, U6atac small nuclear): Mendez-Johnson immunoneurologic syndrome (OMIM:621585, 1/1)
- EHMT1 (euchromatic histone lysine methyltransferase 1): Kleefstra syndrome due to 9q34 microdeletion (ORPHA:96147, very frequent)
- GRIK2 (glutamate ionotropic receptor kainate type subunit 2): neurodevelopmental disorder with impaired language and ataxia and with or without seizures (OMIM:619580, 1/11)
- PDZD8 (PDZ domain containing 8): intellectual developmental disorder with autism and dysmorphic facies (OMIM:620021, 1/4)
- MAPT (microtubule associated protein tau): Pick disease (OMIM:172700); Behavioral variant of frontotemporal dementia (ORPHA:275864, very frequent)
- FEM1B (fem-1 homolog B): neurodevelopmental disorder with behavioral, ear, and skeletal abnormalities (OMIM:621263, 1/1)
- PUF60 (poly(U) binding splicing factor 60): 8q24.3 microdeletion syndrome (ORPHA:508488, occasional)

Genes in whose patients this phenotype was looked for and not seen (1):
- PPP2R5C (protein phosphatase 2 regulatory subunit B'gamma): Houge-Janssens syndrome 4 (OMIM:621185, 0/1)

Identifier: HP:0010529
Synonyms: Echoing another person's speech; Echologia; Echophrasia; Repeated speech
Parent terms: is a Involuntary vocalization
